Disease: arthrogryposis multiplex congenita-1
Species: Homo sapiens
Database: Alliance of Genome Resources disease annotations
Description: An arthrogryposis multiplex congenita that has material basis in homozygous or compound heterozygous mutation in the LGI4 gene on chromosome 19q13.
Identifier: DOID:0080978
Synonyms: AMC1; AMCNMY; LGI4-RELATED CONDITION; neurogenic arthrogryposis multiplex congenita 1, with myelin defect; neurogenic arthrogryposis multiplex congenita, with myelin defect
Parent terms: is a arthrogryposis multiplex congenita
Evidence codes: IAGP association of genotype and phenotype

Associated genes (1):
- LGI4 (leucine rich repeat LGI family member 4): implicated, IAGP
